# positive regulation of T cell differentiation in thymus

Organism: Homo sapiens
Source: miEAA, miRPathDB GO Biological process mature

microRNAs (1):
hsa-miR-29a-3p
